microRNA set: GO0032794 gtpase activating protein binding
Species: Homo sapiens
Database: miEAA, miRWalk GO mature

microRNAs (22):
hsa-miR-26b-5p, hsa-miR-106b-5p, hsa-miR-9-5p, hsa-miR-30c-5p, hsa-miR-1-3p, hsa-miR-193b-3p, hsa-miR-25-3p, hsa-miR-320a-3p, hsa-miR-32-5p, hsa-miR-214-3p, hsa-miR-484, hsa-miR-128-3p, hsa-miR-155-5p, hsa-miR-335-5p, hsa-miR-138-5p, hsa-miR-34a-5p, hsa-miR-21-5p, hsa-miR-324-5p, hsa-miR-125b-5p, hsa-miR-98-5p, hsa-let-7b-5p, hsa-miR-182-5p
